Organism: Homo sapiens
Source: ChEA3 tissue library, adipose
Content: genes co-expressed with the factor in samples of this tissue

Co-expressed genes (300):
FBXO28, UBE4A, QRSL1, NCOA4, SLC30A6, TOMM70, IBTK, LZIC, GPR180, UHMK1, APPBP2, ZYG11B, RBBP9, UBQLN1, BAG5, TCAIM, POLR2B, DCTN4, VEZT, ACAP2, CACUL1, FASTKD2, UBXN2A, MIB1, SLC39A9,
SIKE1, GRPEL2, GATC, TMED5, SMU1, CCNT1, CCDC126, RANBP6, GUF1, RHOT1, LMBRD2, HADHA, PRELID3B, DIXDC1, NDUFS1, ATR, COX15, STYX, CMTR2, AASDH, HLTF, LIMS1, ZNF436, INTS2, AKAP10,
LNPK, HBS1L, ZNF280C, HSDL2, PTCD3, FERRY3, PPP1R3D, TXLNG, PPP4R2, DHX32, SLC30A9, USO1, RMND1, KIF21A, IARS2, GNE, ANKRD13C, USP38, NUP133, PTCD2, YES1, ZNF195, ITCH, KLHL20, LYPLA1,
SKIC3, NAA30, GFM1, ABCD3, TRIM23, ARFGEF2, LRRC58, ARL6IP1, ACER3, TFAM, SPAST, ABHD10, ZHX1, PTAR1, ZNF189, SELENOI, PIK3CA, PDSS2, OPA1, GFPT1, CRCP, ARHGAP12, PANK3, PDIK1L, ZNF260,
MTREX, PREPL, TMEM135, MPHOSPH9, ZNF17, TAF2, VPS37A, YME1L1, RIMOC1, DHX29, FBXO8, SLC25A46, ATE1, HELQ, CHCHD7, MTFR1, FAM217B, LRPPRC, VMA21, PDCD6IP, HADHB, ARB2A, CHP1, LYRM7, MIA3,
XPO4, GAS2L3, CASP7, TSNAX, RNF170, ZFR, TRAPPC11, YIPF6, GEMIN2, MTRNR2L4, DTWD2, RP11-1113L8.6, LYRM2, TMTC2, REST, ZNF770, ZNF184, EIF2S1, ATP6V1C1, HLCS, TNPO3, MAGT1, SMARCAD1, ATAD1, ZNF252P,
ZNF879, UFM1, MRPL30, TMX2P1, PEX19, SCARB2, ERV3-1, ANKIB1, ACSL3, NADK2, ASB7, DCPH1, CEP20, AFG3L2, ACAA2, NECAP1, TRMT10C, PAFAH1B2, TBC1D23, GTPBP10, NBN, HAVCR1, MRPS30, ZNF616, HCFC2,
HECTD1, COIL, ALG9, ZBTB6, CSTF2T, ETFDH, MKRN2, TUBGCP5, GTF2H1, HSD17B4, GIN1, LEMD3, ACSL4, RPS6KC1, UTP15, CAND1, SPRTN, PRORP, ZNF155, FASTKD3, TSPYL5, TRIM24, ZNF132, SOWAHC, DDX20,
CLCN3, ATP6V1A, SLC35A5, CCNG1, SLC9A6, CCSER2, PLAAT5, HSD17B12, XPR1, CLCC1, NUDT4, ABRAXAS2, STARD7, THAP6, ATP11B, MICU1, NDUFAF7, ZBTB24, UTP23, OMA1, GALNT4, ELMOD2, INIP, ZNF117, FAM47E-STBD1,
ABCB10, GTF3C3, TMLHE, TEFM, ZNF776, COX18, AL356053.1, KIAA1586, ZNF181, CUL5, AGPS, MICU2, ANO6, CMYA5, GBE1, RPE, SMAD5, BTBD1, FCRLA, DIS3, RAP2A, PTER, EHBP1, FASTKD1, ZNF639,
STEEP1, STK39, ZNF12, MRPS35, C2orf69, DCAF17, MRPL19, RPRD1A, OSBPL11, RETREG3, SLC39A10, PMS2, PCGF6, ENOX2, ELP1, ARMC8, ZKSCAN5, FRS2, ZNF597, PRMT9, CDC40, ARL6, MTIF2, ATL2, PRKD3,
TRAPPC13, ZMYM5, KBTBD6, TGS1, BLTP3B, MRPL50, TMEM167A, PRXL2A, MRPS10, PCK1, CARNMT1, DNAJC28, MYNN, WASHC4, ZFP28, ZNF613, FAM114A2, C5orf22, TRUB1, SNX19, RP11-777F6.3, TMEM184C, PDHX, WDCP, DERL1

Transcription factor: ATMIN (ATM interactor)
